AMER1 (Homo sapiens): relations recorded in MSigDB transcription factor motif sets

AMER1 has its expression controlled by ARNT; CRX; ESRRA; FOXD1; IRF1; IRF2; KLF12; LEF1; MEF2A; MEIS1; MYC; PAX4; PITX2; POU2F1; REPIN1; SOX9; SP1; SP3; STAT1; STAT2; TCF3.